Organism: Homo sapiens
Source: Harmonizome dataset HMDB Metabolites of Enzymes
Set type: metabolite
Association: protein-metabolite associations by manual literature curation
Measurement: association by literature curation

Genes (39):
- PIGO (phosphatidylinositol glycan anchor biosynthesis class O)
- PIGF (phosphatidylinositol glycan anchor biosynthesis class F)
- PIGL (phosphatidylinositol glycan anchor biosynthesis class L)
- CD1E (CD1e molecule)
- CPTP (ceramide-1-phosphate transfer protein)
- PIGH (phosphatidylinositol glycan anchor biosynthesis class H)
- PIGA (phosphatidylinositol glycan anchor biosynthesis class A)
- PIGN (phosphatidylinositol glycan anchor biosynthesis class N)
- B3GALT5 (beta-1,3-galactosyltransferase 5)
- CD1A (CD1a molecule)
- PIGU (phosphatidylinositol glycan anchor biosynthesis class U)
- PIGC (phosphatidylinositol glycan anchor biosynthesis class C)
- PIGY (phosphatidylinositol glycan anchor biosynthesis class Y)
- GPAA1 (glycosylphosphatidylinositol anchor attachment 1)
- GM2A (ganglioside GM2 activator)
- GLTPD2 (glycolipid transfer protein domain containing 2)
- PLEKHA8 (pleckstrin homology domain containing A8)
- PLEKHA8P1 (pleckstrin homology domain containing A8 pseudogene 1)
- B3GNT5 (UDP-GlcNAc:betaGal beta-1,3-N-acetylglucosaminyltransferase 5)
- CD1C (CD1c molecule)
- LBP (lipopolysaccharide binding protein)
- PIGW (phosphatidylinositol glycan anchor biosynthesis class W)
- PIGX (phosphatidylinositol glycan anchor biosynthesis class X)
- PIGM (phosphatidylinositol glycan anchor biosynthesis class M)
- NPC2 (NPC intracellular cholesterol transporter 2)
- CD1D (CD1d molecule)
- GBGT1 (globoside alpha-1,3-N-acetylgalactosaminyltransferase 1 (FORS blood group))
- GLTP (glycolipid transfer protein)
- PIGZ (phosphatidylinositol glycan anchor biosynthesis class Z (Gwada blood group))
- PIGB (phosphatidylinositol glycan anchor biosynthesis class B)
- PIGK (phosphatidylinositol glycan anchor biosynthesis class K)
- GBA2 (glucosylceramidase beta 2)
- PIGT (phosphatidylinositol glycan anchor biosynthesis class T)
- CD1B (CD1b molecule)
- PIGP (phosphatidylinositol glycan anchor biosynthesis class P)
- PIGV (phosphatidylinositol glycan anchor biosynthesis class V)
- PIGS (phosphatidylinositol glycan anchor biosynthesis class S)
- PIGG (phosphatidylinositol glycan anchor biosynthesis class G (EMM blood group))
- PIGQ (phosphatidylinositol glycan anchor biosynthesis class Q)

Gene set: Ganglioside GQ1c (d18:0/25:0)
Link: http://www.hmdb.ca/metabolites/HMDB11944
